microRNA set: gland morphogenesis
Species: Mus musculus
Database: miEAA, miRPathDB GO Biological process mature

microRNAs (9):
mmu-miR-582-5p, mmu-miR-135b-5p, mmu-miR-511-5p, mmu-miR-142a-5p, mmu-miR-135a-5p, mmu-miR-532-5p, mmu-miR-23b-3p, mmu-miR-503-5p, mmu-miR-23a-3p
